microRNA set: GO0060323 head morphogenesis
Species: Mus musculus
Database: miEAA, miRWalk GO mature

microRNAs (8):
mmu-miR-292a-3p, mmu-miR-293-3p, mmu-miR-758-3p, mmu-miR-291a-3p, mmu-miR-26a-5p, mmu-miR-294-3p, mmu-miR-295-3p, mmu-miR-290a-3p
